microRNA set: Necap1
Species: Mus musculus
Database: miEAA, NPInter mature

microRNAs (10):
- mmu-miR-106b-3p
- mmu-miR-191-3p
- mmu-miR-1954
- mmu-miR-205-5p
- mmu-miR-20b-3p
- mmu-miR-294-3p
- mmu-miR-295-3p
- mmu-miR-343
- mmu-miR-432
- mmu-miR-666-3p
